# mir200a

Organism: Homo sapiens
Source: Harmonizome dataset GeneRIF Biological Term Annotations
Set type: biological term
Association: gene-biological term associations from literature-supported statements describing functions of genes
Measurement: association by literature curation

Genes (30):
MIR212, MIR200C, CDK6, PITX2, YAP1, SOX17, SP1, MIR141, TSPAN1, CDH1, NFE2L2, PELP1, STAT4, HTT, SIM2, ZEB1, MIR429, MGMT, PTEN, MIR9-1, ZEB2, MIR132, MIR200B, HDAC2, PGR,
MIR200A, HDAC4, CTNNB1, DCLK1, KEAP1
